Organism: Mus musculus
Source: MSigDB 2026.2.Mm, GO molecular function

Members (31):
Ago2, Ago3, Dbr1, Dicer1, Drosha, Elac1, Elac2, Endov, Fen1, Mrpl44, Nudt12, Nudt16, Nudt16l2, Nynrin, Pld6, Pop1, Pop4, Pop5, Pop7, Prorp, Rnaseh1, Rnaseh2a, Rpp14, Rpp21, Rpp25,
Rpp30, Rpp38, Rpp40, Rpph1, Rprl2, Rprl3

Set: GOMF_RNA_ENDONUCLEASE_ACTIVITY_PRODUCING_5_PHOSPHOMONOESTERS_HYDROLYTIC_MECHANISM
RNA endonuclease activity producing 5'-phosphomonoesters, hydrolytic mechanism
Exact source: GO:0016891
